Organism: Macaca mulatta
Source: Gene Ontology annotations
Aspect: molecular function
Evidence codes: IEA electronic annotation

Genes annotated directly (1):
- GLUD1 (glutamate dehydrogenase 1): enables, IEA

Further genes annotated to more specific terms (1):
ASPDH

GO term: oxidoreductase activity, acting on the CH-NH2 group of donors, NAD or NADP as acceptor
Catalysis of an oxidation-reduction (redox) reaction in which a CH-NH2 group acts as a hydrogen or electron donor and reduces NAD+ or NADP.
Identifier: GO:0016639
Parent terms: is a oxidoreductase activity, acting on the CH-NH2 group of donors
Child terms with annotated genes: amino-acid dehydrogenase [NAD(P)+] activity (2)
